GO term: tRNA modification
Species: Candidozyma auris
Database: Gene Ontology annotations
Description: The covalent alteration of one or more nucleotides within a tRNA molecule to produce a tRNA molecule with a sequence that differs from that coded genetically.
Identifier: GO:0006400
Parent terms: is a tRNA processing; is a RNA modification
Child terms with annotated genes: tRNA wobble base modification (10); charged-tRNA amino acid modification (1); tRNA methylation (7); tRNA thio-modification (4)
Aspect: biological process
Evidence codes: IEA electronic annotation

Genes annotated directly: acts upstream of or within, IEA (5):
- B9J08_002316
- B9J08_003327
- CJI97_000166
- CJI97_001859
- CJI97_003402

Further genes annotated to more specific terms (20):
CJI97_004798, CJI97_003428, B9J08_003890, B9J08_003485, B9J08_005305, B9J08_001623, B9J08_003745, B9J08_000230, B9J08_000898, B9J08_001879, B9J08_001912, B9J08_003018, CJI97_005389, B9J08_004251, B9J08_004323, B9J08_005220, B9J08_001598, CJI97_001712, B9J08_002644, B9J08_000942
